Organism: Homo sapiens
Source: Harmonizome dataset GO Biological Process Annotations 2023
Set type: biological process
Association: gene-biological process associations from curated gene annotations
Measurement: association by literature curation

Genes (120):
ACOD1 ACTN4 ADAMTS12 ADAMTS7 AIM2 AKT1 ANKRD1 ARHGEF2 ASAH1 BAG4 BIRC2 BIRC3 BRCA1 CACTIN CARD14 CCL1 CCL11 CCL13 CCL14 CCL15 CCL16 CCL17 CCL18 CCL19 CCL2
CCL20 CCL21 CCL22 CCL23 CCL24 CCL25 CCL26 CCL3 CCL3L1 CCL4 CCL4L1 CCL5 CCL7 CCL8 CD40 CD58 CHI3L1 CHUK CIB1 COMMD7 CRHBP CRIPTO CX3CL1 CXCL8 DAB2IP
DCSTAMP DHX9 EIF5A ERBIN FOXO3 GATA3 GBA1 GBP1 GBP2 GBP3 GPER1 GSDME HAS2 HMHB1 HYAL1 HYAL2 IKBKB ILK INPP5K JAK2 LIMS1 LRRK2 NFE2L2 NFKBIA NKX3-1
NPNT NR1D1 OCSTAMP PID1 PLVAP PTK2B PYCARD PYDC1 RELA RIPK1 RPS3 RRAGA SFRP1 SIRT1 SMPD4 SPAM1 ST18 STAT1 TANK TCL1A TMSB4X TNF TNFRSF11A TNFRSF1A TNFRSF1B
TNFRSF21 TNFSF11 TNFSF18 TP53 TRADD TRAF1 TRAF2 TRAF3 TRAF4 TRAF5 TRAF6 TXNDC17 XCL1 XCL2 YBX3 ZC3H12A ZFAND6 ZFP36 ZFP36L1 ZFP36L2

Set: cellular response to tumor necrosis factor
Any process that results in a change in state or activity of a cell (in terms of movement, secretion, enzyme production, gene expression, etc.) as a result of a tumor necrosis factor stimulus. (Gene Ontology, GO_0071356)
Link: http://amigo.geneontology.org/amigo/term/GO_0071356
